GO term: iron-sulfur cluster export from the mitochondrion
Species: Macaca mulatta
Database: Gene Ontology annotations
Description: The directed movement of iron sulfur clusters from inside the mitochondrion into the cytosol by crossing the inner mitochondrial membrane.
Identifier: GO:0140466
Parent terms: is a iron-sulfur cluster transmembrane transport
Aspect: biological process
Evidence codes: IEA electronic annotation

Genes annotated directly (1):
- ABCB7 (ATP binding cassette subfamily B member 7): involved in, IEA
